# ALG2-CDG ORPHA:79326

Organism: Homo sapiens
Source: Enrichr library Orphanet Augmented 2021
Set type: genes associated with a disease
Resource: http://www.orphadata.org/

Genes (101):
ABRAXAS2 AGA ALG1 ALG2 ALG5 ALKBH1 APTX ARF4 ATG101 C1GALT1C1 C5orf15 CDK7 CLP1 COPB1 DDOST DERL1 DNAJB11 DNAJC25 DOLK DPAGT1 DPM1 EMC7 ERP44 FAF2 FICD
GOLGA5 GORASP2 GPN1 GTF2E2 HCCS HEXB HSPA5 INTS14 JAGN1 KDELR2 KTI12 LRRC42 LYSET MAIP1 MANF METTL1 MGAT2 MMADHC MPDU1 MRPL32 MRPL58 MYDGF NAA20 NIP7 NIPA2
NSDHL ORMDL2 OSTC OXSM PDIA3 PDIA4 PDIA6 PRDX4 PRRC1 PSMA5 PSMC2 PUS3 RDH14 RPN1 RPN2 SEC13 SEC23B SEC61A1 SEC61B SELENOF SELENOS SLC35A2 SLC35B2 SLC35B3 SMIM15
SRP54 SRPRB STT3A SURF4 TBL2 TCTN3 TFB2M TIMM23 TM9SF2 TMCO1 TMED10 TMED2 TMED9 TMEM126A TMEM185B TMEM208 TMEM39A TMX2 TOR1B TRMT10C UNC50 UTP3 WARS2 YIF1A YIPF5
YRDC
